Kidney_Sallustio10_2134genes_DiscriminatedARPCsFromRPTEC/MSC
Homo sapiens, GeneSigDB

Supplemental Table 1. Gene expression values of 2134 gene probe sets corresponding to 1742 genes that discriminated ARPCs from RPTEC and MSC.    P < 0.0001  false discovery rate (FDR) < 5%.

Tissue: Kidney
Study organism: Human
Platform: affy_U133A
Source paper: PMID 19843711, TableS11

Genes (1739):
AASDHPPT, ABAT, ABCA2, ABCA8, ABCB1, ABCC10, ABCC4, ABCF2, ABHD2, ABLIM1, ABR, ABTB2, AC009237.1, AC010859.1, AC024270.1, AC026703.1, AC087465.1, AC133561.1, ACADVL, ACAN, ACE, ACLY, ACO2, ACP6, ACSL1,
ACSM2B, ACSM3, ACTA2, ACTB, ACTC1, ACTG1, ACTN1, ACTR8, ACVR1B, ACVR2A, ACY1, ADAM10, ADAM12, ADAM17, ADAMTS3, ADARB1, ADCY7, ADD3, ADGRE5, ADGRG1, ADGRL2, ADIRF, ADORA2B, ADRB3, AFF1,
AGFG1, AGL, AGPAT4, AGRN, AHCYL1, AHI1, AHR, AIFM1, AIPL1, AK1, AK2, AK4P3, AKAP1, AKAP12, AKAP13, AKIRIN1, AKR1B1, AKR1C3, AKR7A2, AL109749.1, AL359259.1, ALDH18A1, ALDH1A1, ALDH6A1, ALDOA,
ALPI, AMIGO2, AMOTL2, ANGPTL2, ANK1, ANKMY2, ANXA2, ANXA3, ANXA4, ANXA5, AP1G2, AP1M2, AP2B1, AP2S1, APBA2, APEH, APLP1, APOE, APP, AQP1, AREL1, ARFGEF1, ARG2, ARHGAP29, ARHGAP8,
ARHGDIA, ARHGEF12, ARHGEF40, ARL4C, ARMCX2, ARMCX6, ARPC1A, ARPC1B, ARPC5, ARPP19, ARVCF, ASAP3, ASNS, ATF3, ATF4, ATF5, ATG4B, ATP13A3, ATP1A1, ATP1B1, ATP1B3, ATP2A2, ATP2B1, ATP2B4, ATP4B,
ATP5F1A, ATP5F1B, ATP5F1C, ATP5F1D, ATP5IF1, ATP5MC1, ATP5MC3, ATP5MJ, ATP5PB, ATP6V0E2, ATP6V1B2, ATP6V1F, ATP8B2, ATP9A, AUH, AUTS2, AVPI1, AXL, B3GALT2, B4GALT1, B4GALT4, B4GALT5, BABAM2, BACE1, BAG3,
BAG5, BAMBI, BARD1, BASP1, BAZ1A, BCAS2, BCKDK, BCL2, BCL2L1, BDH1, BDH2, BDKRB2, BDNF, BEAN1, BET1, BEX3, BEX4, BGN, BHMT, BICC1, BID, BIN1, BLTP2, BRINP1, BSG,
BTG1, C11orf24, C1orf116, C1orf50, C1orf54, C1QBP, C1QTNF3, C1R, C1S, C3, C4B, C6orf62, CA2, CAAP1, CACNB2, CADM1, CALD1, CALHM2, CALM1, CALU, CAMK2G, CAMK2N1, CAMSAP1, CAP1, CAP2,
CAPG, CAPRIN1, CAPZB, CARD10, CARHSP1, CARS1, CASP6, CAST, CAT, CAVIN3, CBLB, CCDC51, CCKAR, CCL2, CCN2, CCN3, CCNC, CCND1, CCND2, CCNG1, CCT3, CCT4, CCT7, CD248, CD24P4,
CD2AP, CD302, CD36, CD40, CD44, CD47, CD74, CD81, CD99, CDC14B, CDC25B, CDC42EP1, CDC42EP3, CDCP1, CDH11, CDH16, CDH6, CDHR1, CDK13, CDK19, CDK2AP1, CDK2AP2, CDKN1C, CDV3, CEBPG,
CELSR2, CEMIP, CENPI, CENPU, CEP164, CERS2, CFB, CFD, CFHR1, CFI, CFLAR, CHAC1, CHI3L1, CHIC2, CHMP2A, CHPF, CHPT1, CHRNA4, CHST3, CIB1, CISD1, CISH, CKAP2, CKAP4, CKB,
CKS1B, CLCC1, CLCN3, CLDN3, CLDN4, CLEC11A, CLIC4, CLIP1, CLN5, CLSTN2, CLTA, CLTB, CMKLR2, CNDP2, CNPY2, COL14A1, COL16A1, COL18A1, COL1A1, COL1A2, COL3A1, COL4A2, COL4A3, COL4A5, COL5A1,
COL5A2, COL5A3, COL6A1, COL6A2, COL6A3, COL8A1, COL8A2, COMMD4, COMP, COMT, COPA, COPG1, COPZ2, COQ9, CORO2B, COX4I1, COX5A, COX5B, COX6B1, COX7A1, COX7A2, COX7C, CPA4, CPD, CPM,
CPT1A, CPZ, CRABP2, CRELD2, CRIP2, CRLF1, CRTAP, CRTC3, CRYBB2P1, CRYL1, CRYZ, CSDE1, CSE1L, CSF2, CSNK2A1, CSPG4, CSRP1, CSTA, CSTF2, CTAGE8, CTB-36O1.6, CTD-2514K5.2, CTDSP2, CTNND1, CTR9,
CTSC, CTSH, CTSK, CTSS, CUEDC2, CX3CL1, CXADR, CXCL1, CXCL12, CXCL2, CXCL8, CYB561, CYB5A, CYB5R3, CYBA, CYC1, CYFIP1, CYFIP2, CYLD, CYP1B1, CYREN, CYRIA, DAB2, DACT1, DALRD3,
DAPK1, DAPK3, DAZAP2, DCBLD2, DCHS1, DCN, DCTD, DCTPP1, DDAH1, DDAH2, DDIT3, DDR1, DDR2, DDX1, DDX18, DDX21, DDX27, DECR1, DENND2A, DENR, DEPTOR, DERA, DGLUCY, DHCR24, DHRS7,
DHTKD1, DHX9, DIPK1A, DIXDC1, DKK1, DKK3, DLEU1, DLG1, DLST, DNAAF4, DNAJB4, DNAJC12, DNAJC2, DNAJC9, DNASE1, DNASE2, DNM1, DNPH1, DOCK10, DOP1B, DPH2, DPP3, DPP4, DSE, DSG2,
DSTN, DTL, DTWD1, DUSP10, DUSP3, DUSP5, DUSP7, DYRK1A, DYSF, DZIP1, ECH1, ECHDC3, ECHS1, ECI2, ECM2, EFCAB13, EFCAB14, EFEMP1, EFEMP2, EFHD2, EFNA1, EGFR, EGLN1, EHBP1, EHBP1L1,
EHD1, EHD4, EHHADH, EIF1, EIF2S2, EIF2S3, EIF3A, EIF3C, EIF3D, EIF3K, EIF4A3, EIF4B, EIF4EBP2, EIF4G2, ELF1, ELF3, ELL2, ELN, ELOVL1, EMILIN1, EMP1, EMX2, ENC1, ENG, ENO1,
ENPEP, ENPP1, ENPP2, ENTPD1, EPB41L3, EPCAM, EPHA2, EPHB2, EPRS1, EPS8, EPS8L2, ERAP1, ERH, ERMP1, ESRRA, ESRRG, ETF1, EXTL2, EYA2, EZR, F11R, FABP5P11, FADD, FAH, FAM111A,
FAM114A1, FAM13A, FAM13B, FAM149A, FAM162A, FAM89B, FANCF, FAP, FARP1, FAS, FASTKD1, FBLN1, FBLN2, FBLN5, FBN1, FBXL7, FBXO7, FDX1, FERMT2, FEZ1, FGB, FGD6, FGF2, FGF5, FGF6,
FGF7, FGFR3, FH, FHL1, FHOD3, FILIP1L, FKBP14, FKBP1A, FKBP1B, FKBP4, FKBP5, FLII, FLNB, FLOT1, FLOT2, FMR1, FN1, FNBP1, FNBP1L, FNTA, FOLR1, FOSL1, FOXC1, FRMD4B, FRS2,
FST, FSTL1, FTLP3, FTSJ1, FUCA1, FXN, FXR1, FXYD2, FXYD6, FZD1, FZD5, FZD7, G3BP2, GABARAPL1, GABARAPL3, GABBR1, GADD45B, GALE, GALNT1, GALNT10, GALNT11, GALNT14, GALNT2, GALNT6, GALNT7,
GAPVD1, GARS1, GAS1, GAS6, GATA6, GATD3, GCH1, GCNT3, GCSH, GDI2, GGA1, GGCX, GGT1, GGTLC1, GJA1, GJB3, GLB1, GLDC, GLG1, GLIPR1, GLS, GLT8D1, GLUD1, GLUD2, GLUL,
GLULP4, GMPPA, GNB1, GNG11, GNG5, GNG7, GNPDA1, GNPTAB, GOLGA8B, GOLPH3, GPC1, GPER1, GPHN, GPN1, GPNMB, GPR107, GPR161, GPRC5A, GPRC5C, GPX1P1, GPX3, GRB14, GREM1, GREM2, GRIN1,
GSDME, GSN, GSR, GSS, GSTK1, GSTM1, GSTP1, GTF2I, GTPBP2, GUCY1A1, GUCY1B1, GUK1, GULP1, H2AZ1, H3-3A, H3-3B, H4C12, HADH, HADHA, HAPLN1, HARS2, HAS1, HAS2, HAVCR1, HAX1,
HBEGF, HCLS1, HDAC1, HDAC11, HDAC9, HEG1, HERC2P9, HGS, HIGD2A, HIP1, HIP1R, HK2, HMGA2, HMGCL, HNF1B, HNRNPA3P1, HNRNPC, HNRNPF, HNRNPH3, HOXA1, HOXB6, HOXD1, HOXD4, HPD, HPS1,
HRAS, HRH1, HS1BP3, HS6ST1, HSD11B2, HSDL2, HSP90AA1, HSP90AB1, HSP90B1, HSPA12A, HSPA13, HSPA1B, HSPB1, HSPB8, HSPG2, HTR2C, HTRA1, IARS1, ICA1, ICAM2, ICMT, ID2, ID4, IDE, IER3,
IFI16, IFI27, IFITM1, IFITM2, IFITM3, IFT20, IFT46, IGF1R, IGF2, IGF2BP3, IGF2R, IGFBP2, IGFBP3, IGFBP4, IGFBP6, IGSF3, IK, IL10RB, IL13RA1, IL1R1, IL1R2, IL32, IL6, IL6ST, ILK,
IMPDH1, INA, INHBA, INS-IGF2, INSIG1, IP6K2, IPO5, IPO7, IQGAP1, IRF6, IRX5, ISLR, ISOC1, ISYNA1, ITGA3, ITGA5, ITGA6, ITGA7, ITGA8, ITGB5, ITGB6, ITGBL1, ITM2B, ITPR1, ITSN1,
ITSN2, JADE1, JAG1, JAK1, JAM3, JCAD, JPT1, JPT2, JUND, KBTBD11, KCND3, KCNE4, KCNIP1, KCNJ15, KCNJ16, KCNK1, KCNK3, KCNMA1, KCNS1, KCTD12, KCTD14, KDELR2, KDELR3, KDM5A, KDM5B,
KHK, KIF25-AS1, KIF3C, KL, KLC1, KLF2, KLF4, KLF9, KLHDC2, KLHL21, KPNA1, KPNA2, KPNA3, KRT14, KRT16, KRT19, KRT34, KRT8, KRTAP1-1, KXD1, L1CAM, LA16C-60G3.8, LAMA2, LAMA3, LAMA4,
LAMA5, LAMB1, LAMB2, LAMB3, LAMC1, LAMC2, LAP3, LAPTM4B, LARP4B, LARP7, LARS2, LASP1, LBP, LCMT1, LCN2, LCP1, LDHAL6B, LDHB, LEPR, LEPROT, LHFPL2, LHFPL6, LIF, LIMA1, LIMS2,
LIPG, LITAF, LMNA, LMOD1, LOX, LPAR1, LPAR6, LPCAT1, LRBA, LRP1, LRPPRC, LRRC40, LRRC8D, LRRFIP1, LSP1, LTB, LTBP1, LTBP2, LTBP3, LUC7L3, LY6E, LY96, LYPLA1, LYPLA2, M6PR,
MACF1, MACROH2A1, MAD1L1, MAD2L1BP, MAFB, MAGED4, MAL, MALT1, MAN2A1, MAOA, MAP1A, MAP1B, MAP2K3, MAP3K9, MAP4, MAP4K4, MAPK1IP1L, MAPT, MARCHF5, MARCHF7, MARCKS, MARS1, MAST2, MAST4, MATN2,
MAX, MAZ, MBNL1, MBP, MCAT, MCCC2, MCFD2, MCM3AP, MDFIC, MDH1, MED28, MEIS2, MELK, MEOX2, MEST, METRN, METTL13, METTL3, MFAP2, MFAP4, MFAP5, MFN2, MGAT1, MGAT4B, MGAT5,
MGMT, MGST2, MIA2, MICAL2, MICB, MID1, MINPP1, MIPEP, MIR1825, MITF, MLF1, MLPH, MLYCD, MMD, MMP19, MMP2, MMP7, MNX1, MOAP1, MOK, MORC4, MOXD1, MPC1, MPC2, MPRIP,
MR1, MRC2, MRGBP, MRPL16, MRPL3, MRPL33, MRPL35, MRPL4, MRPL40, MRPL49, MRPS12, MRPS14, MRPS16, MRPS27, MRPS28, MRPS7, MSRB1, MT1E, MT1F, MT1G, MT1H, MT1P3, MT1X, MT2A, MTAP,
MTARC2, MTCL1, MTDH, MTF2, MTHFD2, MTSS1, MUC5AC, MXRA5, MXRA8, MYCBP2, MYH10, MYH7, MYL9, MYO1B, MYO1D, MYO6, MYO9A, MYRF, MZT2A, NAA60, NAGA, NAMPTP1, NAP1L1, NAT8, NAV3,
NBN, NBPF3, NCAPG, NCBP2, NCOA2, NCOA4, NDEL1, NDN, NDRG4, NDST1, NDUFA10, NDUFA2, NDUFA3, NDUFA6, NDUFA8, NDUFAB1, NDUFAF3, NDUFB4, NDUFB5, NDUFS2, NDUFS3, NDUFS7, NDUFV2, NEBL, NECAP2,
NEDD4L, NEFL, NEK11, NEK7, NEU1, NFASC, NFAT5, NFATC4, NFIX, NFKB1, NFKBIA, NFYB, NHERF1, NHP2, NIBAN1, NID1, NID2, NIPSNAP1, NIT1, NKIRAS2, NLRP1, NNMT, NNT, NOL7, NONO,
NOTCH2, NOTCH3, NOVA2, NPAS1, NPAS2, NPC1, NPEPPS, NPR1, NPR3, NQO1, NR1D1, NR1H4, NR2F2, NR3C1, NRAS, NRCAM, NREP, NRIP1, NRIP3, NSF, NT5E, NTM, NTRK2, NTSR2, NUAK1,
NUAK2, NUCB2, NUCKS1, NUDT3, NUDT4, NUDT9, NUP107, NUPR1, OAZ3, OCEL1, OGDHL, OGT, OLA1, OLFML2B, OLFML3, OPN3, OS9, OSBPL7, OSM, OSMR, OTUB2, OXSM, P3H2, P3H4, PACSIN2,
PAICS, PALLD, PAN2, PAPPA2, PAPSS1, PARD3, PARP12, PARP4P2, PARVA, PAX2, PAX8, PCBD1, PCCB, PCDHGC5, PCK2, PCMTD2, PCOLCE, PCSK5, PDAP1, PDCD2, PDE10A, PDE1C, PDE4B, PDE4DIP, PDE8A,
PDGFB, PDGFRA, PDGFRB, PDHA1, PDHX, PDLIM4, PDLIM5, PDZK1, PDZK1IP1, PEA15, PENK, PER2, PEX11B, PEX19, PEX6, PFDN1, PFKFB3, PGBD5, PGLS, PGM1, PGM3, PGRMC1, PHACTR1, PHACTR2, PHB2,
PHF14, PHF3, PHGDH, PHLDA1, PHTF2, PI4K2A, PICALM, PIEZO1, PIEZO2, PIGB, PIK3CB, PISD, PKD1, PKD1P1, PKIA, PKM, PLA2G5, PLAAT3, PLAAT4, PLAU, PLCB1, PLCB4, PLEC, PLEK, PLEK2,
PLEKHA5, PLEKHH3, PLEKHO1, PLK2, PLK4, PLOD1, PLOD3, PLPBP, PLPP1, PLPP3, PLS1, PLS3, PLSCR1, PLTP, PLXNA1, PLXND1, PMAIP1, PML, PMP22, PMS2P9, PODXL, POGK, POLR2E, POP5, POSTN,
PPA2, PPARD, PPAT, PPFIA1, PPIB, PPIC, PPIF, PPIP5K1, PPM1B, PPM1H, PPME1, PPP1CA, PPP1CB, PPP1R12A, PPP1R15A, PPP1R1A, PPP1R3C, PPP1R9A, PPP2CB, PPP2R1B, PPP2R3A, PPP2R5C, PPP3CB, PPP6C, PRDM14,
PRDX2, PRDX6, PREB, PRKCI, PRKCQ, PRKCSH, PRKCZ, PRKD1, PRKD2, PRMT1, PRMT2, PRMT5, PROCR, PROM1, PRPF6, PRR16, PRRC2B, PRRC2C, PRRX1, PRRX2, PRSS23, PRSS8, PRUNE1, PSAP, PSAT1,
PSD3, PSIP1, PSMA2, PSMB10, PSMB2, PSMB3, PSMB4, PSMB7, PSMB8, PSMC1, PSMC2, PSMD1, PSMD4, PSME1, PSME2, PTGDS, PTGER2, PTGES, PTK2, PTPN1, PTPN11, PTPN12, PTPN2, PTPN3, PTPN6,
PTPRD, PTPRF, PTPRG, PTPRM, PTTG1IP, PTX3, PURA, PVR, PXDC1, PXDN, PYCR1, QARS, QPRT, QSOX1, RAB11A, RAB23, RAB29, RAB31, RAB38, RAB3GAP1, RAB5IF, RAB6B, RABEPK, RABGAP1, RABGAP1L,
RACK1, RAD1, RAD17, RAD21, RAD51AP1, RAF1, RALB, RALGDS, RALGPS1, RANBP9, RAP1GAP, RAP2C, RASGRP1, RASL11B, RASSF4, RBBP6, RBBP8, RBCK1, RBFOX2, RBKS, RBL1, RBM10, RBM12, RBM47, RBM5,
RBPMS, RCAN1, RCN1, RCN2, RCN3, RECK, RECQL, REPS2, RETREG1, RETSAT, RFTN1, RFXANK, RGPD2, RGS20, RGS4, RHOC, RHOD, RHOF, RHOQ, RIN3, RIPK2, RIPK4, RNASE4, RNASET2, RNF128,
RNF187, RNF5P1, RNH1, RNLS, ROCK2, RP1-170O19.21, RP11-209A2.1, RP11-231C14.4, RP11-277L2.2, RP11-428C6.1, RP11-512M8.5, RP11-700P18.1, RP4-595K12.1, RP4-726N20.2, RP5-1187M17.10, RPL14, RPL27A, RPN1, RPS14, RPS16, RPS6KA1, RPS6KA2, RPS9, RRAD, RRAGD,
RRAS2, RRBP1, RREB1, RRM1, RTL8C, RTRAF, RUFY3, RUNX1, RYR3, S100PBP, S1PR5, SAA1, SAR1A, SARS1, SART3, SASH1, SASH3, SAT1, SATB2, SCG5, SCNN1A, SCYL3, SDAD1, SDC1, SDC2,
SDC3, SDC4, SDHA, SDHC, SDR39U1, SEC13, SEC23B, SEC24D, SEC31A, SEC63, SECISBP2L, SEH1L, SEL1L, SEL1L3, SELENOP, SELENOW, SEPTIN11, SERPINA1, SERPINA5, SERPINB2, SERPINB7, SERPINE2, SERPINH1, SFN, SFRP4,
SGCB, SGCD, SGPL1, SGPP1, SH3BGRL3, SH3BP4, SHISAL1, SHMT2, SHROOM2, SHTN1, SIDT2, SIKE1, SIM2, SINHCAF, SIPA1L1, SIRPA, SIRT7, SIX1, SKAP2, SLC12A7, SLC12A8, SLC13A3, SLC16A7, SLC1A4, SLC1A5,
SLC22A5, SLC23A3, SLC25A22, SLC25A46, SLC25A5, SLC25A6, SLC2A10, SLC2A3, SLC2A8, SLC2A9, SLC35D2, SLC35F2, SLC35H1, SLC37A4, SLC38A2, SLC39A8, SLC3A1, SLC41A3, SLC4A4, SLC67A2, SLC6A6, SLC6A8, SLC7A1, SLC7A11, SLC7A6,
SLC7A7, SLC8A1, SLCO4A1, SLIT2, SLIT3, SMAD3, SMAD6, SMAD9, SMC3, SMC4, SMPD1, SMPDL3A, SNAI2, SNED1, SNORA20, SNORA64, SNORA67, SNORD35A, SOCS5, SOD2, SORD, SORT1, SOS1, SOWAHC, SOX4,
SOX9, SPARC, SPINT2, SPOP, SPP1, SPR, SPSB1, SPTAN1, SPTBN1, SPTLC2, SQOR, SQSTM1, SRD5A1, SRGN, SRI, SRM, SRP19, SRP72, SRPK1, SRPX, SRSF2, SRSF3, SSBP2, SSH1, SSR1,
ST13, ST3GAL5, ST6GAL1, STAG1, STAMBP, STIP1, STK10, STK24, STK3, STK32B, STK38L, STOM, STS, STT3A, STX3, STXBP2, SUCLG1, SUCLG2, SULF1, SUMO3, SUPT4H1, SUSD4, SVIL, SYNE1, SYNE2,
SYNGR2, SZRD1, TACSTD2, TAGLN, TAGLN3, TANC2, TANK, TAP1, TAPBP, TARBP1, TARS1, TBC1D19, TBC1D9, TBL1X, TCEA1, TCF3, TCF7L2, TCIM, TCIRG1, TEAD3, TENM4, TENT5A, TERF2IP, TES, TEX261,
TF, TFB1M, TFPI, TFPI2, TGFB2, TGFBRAP1, TGOLN2, THBS2, THSD1, THSD4, THY1, TIAM1, TIMP1, TIMP3, TIPARP, TJP1, TJP2, TKT, TLE1, TLE4, TLR2, TM4SF1, TMBIM6, TMCO6, TMED3,
TMED5, TMEM109, TMEM123, TMEM132A, TMEM14B, TMEM204, TMEM243, TMEM43, TMEM47, TMEM50A, TMEM51, TMEM87A, TMF1, TMSB15B, TMSB4X, TMX4, TNC, TNFAIP1, TNFAIP2, TNFRSF10B, TNFRSF11B, TNFRSF1A, TNFRSF21, TNFSF10, TNFSF13,
TNIK, TNIP1, TNPO1, TOB1, TOM1L1, TOMM7, TOR1AIP1, TOR1B, TP53BP2, TP53I11, TP53TG1, TPBG, TPD52, TPGS2, TPK1, TPM1, TPM2, TPR, TRAF5, TRAM1, TRAM2, TRAPPC3, TRAPPC8, TRHDE, TRIB1,
TRIM14, TRIM16L, TRIM36, TRIM38, TRIOBP, TRMU, TRPM1, TRPV2, TSC1, TSC22D3, TSEN34, TSLIG2, TSPAN1, TSPAN12, TSPAN13, TSPAN6, TSPO, TSR3, TTC1, TTC19, TTC3, TTC31, TTLL1, TUBA1A, TUSC3,
TWIST1, TXLNA, U2AF1, UAP1, UBAP1, UBAP2, UBB, UBE2D2, UBE2H, UBE2I, UBE2L6, UBE2Z, UBR7, UBXN4, UCHL1, UGCG, UGDH, UGT1A1, UGT1A9, UGT2B28, UGT8, UNC5B, UPK3BL1, UQCR10, UQCRFS1,
UQCRH, UROD, USP1, USP10, USP11, USP2, USP22, USP25, USP33, UTP14C, VAMP8, VAT1, VCAN, VDAC1, VDAC2, VDR, VEGFC, VGLL3, VIM, VPS45, VWA5A, WARS1, WASF3, WBP4, WDR41,
WDR7, WDR77, WHR1B, WNT5B, WNT7A, WNT7B, WSB1, WSCD1, WWC1, WWTR1, XAF1, XPC, XPNPEP1, XYLT1, YBX1, YBX3, YWHAZ, Y_RNA, Z82188.1, ZBED2, ZBTB20, ZCCHC24, ZFP36L1, ZFP36L2, ZFPM2,
ZMIZ2, ZMYND8, ZNF185, ZNF195, ZNF24, ZNF264, ZNF281, ZNF423, ZNF668, ZNF91, ZNHIT6, ZSCAN18, ZWILCH, ZYX
